# Acetyl CoA acetyltransferase 2 deficiency

Organism: Homo sapiens
Source: Enrichr library Rare Diseases AutoRIF Gene Lists
Set type: genes associated with a disease
Resource: https://amp.pharm.mssm.edu/geneshot/

Genes (57):
ACAT2, ACADSB, CAPS, SP1, SCP2, ABCD2, MLXIPL, CD68, TNF, CCL2, CASP3, UBC, SPHK1, GFAP, PHYH, CD36, TG, APOE, PDHB, ABCD3, APP, CPS1, BAX, ABCD1, PEX7,
DAP, HSPA8, PTS, ABCA1, ACACB, APOA1, PDHX, ACAT1, FAS, APOB, HSD17B4, TLR2, SLA, UTS2R, SGSH, DNAJB1, CBLIF, MGA, NAGS, OAT, ICAM1, HGSNAT, CHAT, SLC22A5, SCARB1,
NAGLU, HSD17B10, C5, TOR2A, TLR4, BDNF, CRAT
